Hydrops fetalis
Homo sapiens, PanelApp Australia gene panels (green: diagnostic grade; amber: borderline; red: low evidence)

This panel was developed and is maintained by VCGS. This panel has been compared with the Genomics England 100K Genomes Fetal Hydrops panel. All discrepancies have been resolved by George McGillivray and Zornitza Stark (30/12/2019), with reciprocal reviews provided to Genomics England PanelApp.

Parent terms: is a Dysmorphic and congenital abnormality syndromes

Genes on the panel (170):
- GUSB: green, (biallelic; Mucopolysaccharidosis VII, MIM# 253220; MONDO:0009662) PMID:30442200 PMID:34302381
- CALCRL: red, (biallelic; Lymphatic malformation 8 (MIM# 618773); hydrops fetalis) PMID:30115739
- PIGA (phosphatidylinositol glycan anchor biosynthesis class A): red, (x-linked; Multiple congenital anomalies-hypotonia-seizures syndrome 2, MIM#300868)
- MID1: red, (x-linked; Opitz GBBB syndrome, type I	300000) PMID:3517843 PMID:24863803
- FLVCR2: red, (biallelic; Cystic hygroma; hydrops) PMID:30712878
- TAFAZZIN: green, (x-linked; Barth syndrome, MIM#302060) PMID:29476731 PMID:31598953
- PEX2: green, (unknown)
- COG6: red, (biallelic; Congenital disorder of glycosylation, type Iil, MIM#614576) PMID:31420886
- GBA1: green, (biallelic; Gaucher disease, perinatal lethal,MIM#	608013) PMID:33897756 PMID:33082562
- PEX6: red, (biallelic; Peroxisome biogenesis disorder 4A (Zellweger), MIM# 614862)
- SLC35D1: red, (biallelic; Schneckenbecken dysplasia, MIM#	269250) PMID:11200994
- HBA2: green, (biallelic; Thalassemia, alpha-, MIM# 604131)
- HEXB: red, (biallelic; Sandhoff disease, infantile, juvenile, and adult forms, MIM#	268800)
- CLCNKA: red, (other; Bartter syndrome, type 4b, digenic, MIM#613090) PMID:23484775
- ATP1A2: green, (biallelic; Fetal akinesia, respiratory insufficiency, microcephaly, polymicrogyria, and dysmorphic facies, MIM# 619602; hydrops fetalis) PMID:30690204 PMID:31608932
- KMT2D: green, (monoallelic; Kabuki syndrome) PMID:30293990 PMID:27568880
- PTH1R: green, (biallelic; CHONDRODYSPLASIA, BLOMSTRAND TYPE; BOCD) PMID:3975110 PMID:9268097
- KLHL40: amber, (biallelic; Nemaline myopathy 8, autosomal recessive, MIM# 615348) PMID:25721947
- CHRNG: green, (biallelic; Multiple pterygium syndrome, lethal type, MIM# 253290)
- GATA2: amber, (monoallelic; Emberger syndrome, MIM#	614038) PMID:21892158
- MUSK: green, (biallelic; Fetal akinesia deformation sequence 1, MIM# 208150) PMID:31750350 PMID:25537362
- FUCA1: red, (biallelic; Fucosidosis, MIM#	230000)
- SOS2: green, (monoallelic; Noonan syndrome 9, MIM# 616559) PMID:25795793 PMID:32788663
- ALG9: green, (biallelic; Congenital disorder of glycosylation, type Il, MIM#608776) PMID:26453364 PMID:31420886
- KCNQ1: red, (monoallelic; Long QT syndrome 1, 192500) PMID:27539165
- CLCNKB: red, (other; Bartter syndrome, type 4b, digenic, MIM#613090) PMID:23484775
- SCN5A: green, (monoallelic; Long QT syndrome 3 (MIM#603830)) PMID:22064211 PMID:15184283
- MAN2B1: red, (biallelic; Mannosidosis, alpha-, types I and II, MIM#	248500)
- ITGA9: red, (monoallelic; Chylothorax) PMID:21584887
- RYR1 (ryanodine receptor 1): green, (both monoallelic and biallelic; Central core disease, MIM# 117000; Multiple pterygium syndrome) PMID:28543167 PMID:26932181
- PEX19: green, (unknown)
- EPHB4: green, (monoallelic; Lymphatic malformation 7 (MIM#617300), AD) PMID:27400125 PMID:35178555
- PEX16: green, (unknown)
- HNRNPK: green, (monoallelic; Au-Kline syndrome, MIM#	616580)
- TRIP11: amber, (biallelic; Achondrogenesis, type IA, MIM#	200600) PMID:30951048 PMID:8897040
- ALG8: green, (biallelic; Congenital disorder of glycosylation, type Ih, MIM#608104) PMID:26066342 PMID:31420886
- COL2A1: green, (monoallelic; Achondrogenesis, type II or hypochondrogenesis, MIM#200610)
- SEC23B: green, (biallelic; Dyserythropoietic anemia, congenital, type II	, MIM#224100) PMID:29300242 PMID:20381388
- CHRNA1: green, (biallelic; Multiple pterygium syndrome, lethal type, MIM# 253290)
- GNPTAB: green, (unknown)
- GLDN: amber, (biallelic; Lethal congenital contracture syndrome 11, MIM# 617194) PMID:34132406
- KIAA0586: red, (biallelic; Hydrolethalus; short rib polydactyly) PMID:26166481
- CBL: green, (monoallelic; Noonan syndrome-like disorder with or without juvenile myelomonocytic leukaemia, MIM# 613563) PMID:25358541 PMID:20619386
- RPL5: red, (monoallelic; Diamond-Blackfan anemia 6, MIM#	612561) PMID:20301769
- LIPA: green, (unknown)
- HADHB: red, (biallelic; Trifunctional protein deficiency, MIM#	609015) PMID:26070998
- GBE1: green, (unknown)
- RPS19: red, (monoallelic; Diamond-Blackfan anemia 1, MIM#	105650) PMID:23349008
- PEX7 (peroxisomal biogenesis factor 7): green, (unknown)
- PRF1: green, (biallelic; Aplastic anemia; Hemophagocytic lymphohistiocytosis, familial, 2 AR) PMID:26199792
- RPL35A: red, (monoallelic; Diamond-Blackfan anemia 5, MIM#	612528) PMID:20301769
- FOXC2: green, (monoallelic; Lymphoedema-distichiasis syndrome, MIM:153400) PMID:20301630 PMID:2525212
- DOK7: green, (biallelic; Fetal akinesia deformation sequence 3, MIM# 618389) PMID:31880392 PMID:19261599
- BRAF: green, (monoallelic; Cardiofaciocutaneous syndrome, MIM# 115150)
- BICD2: amber, (monoallelic; Spinal muscular atrophy, lower extremity-predominant 2B, prenatal-onset (MIM#609797)) PMID:37173812
- KRAS: green, (unknown)
- GALC: red, (biallelic; Krabbe disease, MIM#	245200)
- KDM6A: red, (other; Kabuki syndrome 2, MIM#	300867) PMID:27568880
- NRAS: green, (unknown)
- HEXA: red, (biallelic; Tay-Sachs disease, MIM#	272800)
- EBP: red, (other; Chondrodysplasia punctata, X-linked dominant, MIM#	302960) PMID:23137060
- PEX1: green, (unknown)
- FZD6: amber, (biallelic; Hydrops fetalis, MONDO:0015193, FZD6-related) PMID:33082562 PMID:26036949
- GPI: green, (biallelic; Hemolytic anemia, nonspherocytic, due to glucose phosphate isomerase deficiency, MIM#	613470) PMID:29227722 PMID:3796702
- DMPK: green, (monoallelic; Myotonic dystrophy 1, MIM#	160900) PMID:9134395
- RPS10: red, (monoallelic; Diamond-Blackfan anemia 9, MIM#	613308)
- PEX14: green, (unknown)
- AHCY: amber, (biallelic; 613752) PMID:30121674 PMID:20852937
- PEX5: green, (unknown)
- SMPD1: green, (biallelic; Niemann-Pick disease, type A, MIM# 257200; MONDO:0009756) PMID:33082562 PMID:27928775
- PEX10: green, (unknown)
- RIT1: green, (monoallelic; Noonan syndrome-8, MIM:#615355) PMID:25124994 PMID:24939608
- CCBE1: green, (biallelic; Hennekam lymphangiectasia- lymphoedema syndrome MIM# 235510) PMID:19935664 PMID:19911200
- CDAN1 (codanin 1): green, (biallelic; Dyserythropoietic anemia, congenital, type Ia, MIM#224120) PMID:30786798 PMID:29668551
- NPC2: red, (biallelic; Niemann-pick disease, type C2, MIM#	607625)
- NIPBL: red, (monoallelic; Cornelia de Lange syndrome 1, MIM#	122470) PMID:30712880
- ADAMTS3: green, (biallelic; Hennekam lymphangiectasia-lymphedema syndrome 3, MIM#	618154) PMID:30450763 PMID:28985353
- SOS1: green, (monoallelic; Noonan syndrome 4; #MIM:610733) PMID:17143285 PMID:17143282
- PHGDH: green, (biallelic; Neu-Laxova syndrome 1, MIM#	256520) PMID:11895570 PMID:11494295
- FGFR3 (fibroblast growth factor receptor 3): green, (monoallelic; Thanatophoric dysplasia) PMID:24075385
- ARSL: red, (x-linked; Chondrodysplasia punctata, X-linked recessive, MIM#	302950)
- DHCR7 (7-dehydrocholesterol reductase): green, (biallelic; Smith-Lemli-Opitz syndrome, MIM#270400) PMID:14735596 PMID:10215064
- GATA1: green, (x-linked; Anemia, X-linked, with/without neutropenia and/or platelet abnormalities, MIM#300835) PMID:10700180
- CHRNE: red, (both monoallelic and biallelic; Congenital myasthenic syndromes)
- THSD1: green, (biallelic; Lymphatic malformation 13, MIM# 620244) PMID:27895300
- SLC30A5: amber, (biallelic; Cardiomyopathy MONDO:0004994, SLC30A5-related; Perinatal lethal cardiomyopathy) PMID:33547425 PMID:12095919
- GALNS: green, (biallelic; Mucopolysaccharidosis IVA, MIM#	253000) PMID:33082562 PMID:23137060
- SGPL1: green, (biallelic; Sphingosine Phosphate Lyase Insufficiency Syndrome; RENI syndrome (MIM#617575)) PMID:28165343 PMID:33074640
- HADHA: red, (biallelic; LCHAD deficiency, MIM#	609016) PMID:23137060 PMID:11111210
- PEX12: green, (unknown)
- LARS2: green, (biallelic; Hydrops, lactic acidosis, and sideroblastic anemia, MIM#	617021) PMID:26537577 PMID:32442335
- NEXN: green, (both monoallelic and biallelic (but biallelic mutations cause a more severe disease form); Cardiomyopathy, dilated, 2M, autosomal recessive, MIM# 621261) PMID:33947203 PMID:33949776
- PIK3R2: red, (monoallelic; Megalencephaly-polymicrogyria-polydactyly-hydrocephalus syndrome 2, MIM#	615937) PMID:23754335
- FH: red, (biallelic; Fumarase deficiency, MIM#	606812) PMID:23137060
- MAPK1: amber, (monoallelic; Noonan syndrome 13 MIM#619087)
- MYBBP1A: green, (biallelic; Hydrops fetalis, MONDO:0015193, MYBBP1A-related) PMID:39191491 PMID:28425981
- RRAS2: green, (monoallelic; Noonan syndrome 12 OMIM #618624) PMID:33686258 PMID:31130282
- PEX11B: green, (unknown)
- G6PD: red, (x-linked; Hemolytic anemia, G6PD deficient (favism), MIM#	300908) PMID:23719252 PMID:24999569
- KAT6B: red, (monoallelic)
- CDK10: amber, (biallelic; Al Kaissi syndrome MIM#617694) PMID:28886341 PMID:34974531
- GLE1: green, (biallelic; Lethal congenital contracture syndrome 1, MIM# 253310) PMID:18204449 PMID:22357925
- CTSA: green, (biallelic; Galactosialidosis, MIM# 256540) PMID:8514852 PMID:8968752
- SOX18: green, (both monoallelic and biallelic; Hypotrichosis-lymphedema-telangiectasia syndrome, MIM#	607823; Hypotrichosis-lymphedema-telangiectasia-renal defect syndrome, MIM#	137940) PMID:12740761 PMID:26631803
- LZTR1: green, (both monoallelic and biallelic; Noonan syndrome 10; Noonan syndrome 2) PMID:25795793 PMID:29469822
- PIEZO1: green, (biallelic; Lymphatic malformation 6, MIM#	616843) PMID:23581886 PMID:34421994
- HRAS: green, (unknown)
- RPS24: red, (monoallelic; Diamond-blackfan anemia 3, MIM#	610629)
- CANT1: red, (biallelic; Desbuquois dysplasia 1, MIM#251450) PMID:21654728 PMID:20358610
- TALDO1: green, (biallelic; Transaldolase deficiency, MIM# 606003) PMID:35186000 PMID:26238251
- ANGPT2: green, (both monoallelic and biallelic (but biallelic mutations cause a more severe disease form); Lymphatic malformation-10, MIM#619369; Primary lymphoedema Hydrops) PMID:32908006 PMID:34876502
- SUMF1: red, (biallelic; Multiple sulfatase deficiency, MIM#	272200) PMID:31497481
- PMM2: green, (biallelic; Congenital disorder of glycosylation, type Ia, MIM# 212065) PMID:31420886 PMID:20638314
- DYNC2H1: amber, (biallelic; Short-rib thoracic dysplasia 3 with or without polydactyly, MIM#	613091) PMID:27925158
- KLF1: green, (both monoallelic and biallelic; Congenital Dyserythropoietic Anemia Type IV, MIM#613673; Anaemia, congenital dyserythropoietic, type IVb, MIM#620969) PMID:29300242 PMID:25724378
- RPL11: red, (monoallelic; Diamond-Blackfan anemia 7)
- NPR1: red, (biallelic; Genetic hypertension MONDO:0015512)
- HADH: red, (biallelic; 3-hydroxyacyl-CoA dehydrogenase deficiency, MIM#	231530)
- RAPSN: green, (biallelic; Fetal akinesia deformation sequence 2, MIM# 618388) PMID:18252226 PMID:34302381
- PEX3: green, (unknown)
- ASAH1: green, (biallelic; Farber lipogranulomatosis, MIM# 228000) PMID:26578498
- UROS: green, (biallelic; Porphyria, congenital erythropoietic, MIM#	263700) PMID:24027798 PMID:30685241
- EHBP1L1: green, (biallelic; non-immune hydrops fetalis MONDO:0009369, EHBP1L1-related) PMID:34645488 PMID:26833786
- PSAT1: amber, (biallelic; Neu-Laxova syndrome 2, MIM#	616038) PMID:30838783 PMID:27475004
- CHRND: green, (biallelic; Multiple pterygium syndrome, lethal type, MIM# 253290)
- PTPN11: green, (monoallelic; Noonan syndrome #163950) PMID:33686258 PMID:33847422
- SLC22A5: red, (biallelic; Carnitine deficiency, systemic primary, MIM#	212140) PMID:16010481
- MAP2K1: green, (unknown)
- KCNH2: red, (monoallelic; long QT syndrome) PMID:27492745
- MAP2K2: green, (unknown)
- FOXP3: green, (x-linked; Immunodysregulation, polyendocrinopathy, and enteropathy, X-linked, 304790) PMID:33637067 PMID:30813833
- IFT122: red, (biallelic; Beemer-Langer syndrome) PMID:28370949
- ARSA: red, (biallelic; Metachromatic leukodystrophy, MIM#	250100)
- NEK1: red, (biallelic; Short-rib thoracic dysplasia 6 with or without polydactyly, MIM#	263520) PMID:7491205 PMID:15605271
- RPL15: green, (monoallelic; Diamond-Blackfan anemia 12 - MIM#615550; hydrops) PMID:20301769 PMID:29599205
- PIK3CA (phosphatidylinositol-4,5-bisphosphate 3-kinase catalytic subunit alpha): red, (monoallelic; Megalencephaly-polymicrogyria-polydactyly-hydrocephalus syndrome 2, MIM#	615937) PMID:23754335
- NPC1: green, (unknown)
- MGAT2: red, (biallelic; Congenital disorder of glycosylation, type IIa	, MIM#212066) PMID:31420886
- ESCO2: red, (biallelic; Roberts syndrome, MIM#	268300) PMID:16547991
- NEU1: green, (unknown)
- MVK: green, (biallelic; Mevalonic aciduria, MIM#610377) PMID:27012807 PMID:28603204
- KIF23: red, (monoallelic; Congenital dyserythropoietic anaemia) PMID:23570799
- GDF2: red, (biallelic; Lymphatic dysplasia; hydrothorax) PMID:32618121
- RAF1: green, (monoallelic; Noonan syndrome 5, MIM#	611553) PMID:17603483 PMID:17603482
- IDUA: amber, (biallelic; Hurler syndrome, MPS 1) PMID:27928775
- AKT3: red, (monoallelic; Megalencephaly-polymicrogyria-polydactyly-hydrocephalus syndrome 2, MIM#	615937) PMID:23754335
- GLA: red, (x-linked; Fabry disease, MIM# 301500)
- FLT4: green, (monoallelic; Lymphatic malformation 1, MIM# 153100) PMID:16231305 PMID:16965327
- FRAS1: amber, (biallelic; Fraser syndrome 1, MIM#	219000) PMID:27859469
- CELSR1: green, (monoallelic; Lymphatic malformation 9, MIM# 619319) PMID:38272662
- NPHS1: green, (biallelic; Nephrotic syndrome, type 1 (MIM#256300)) PMID:10577936 PMID:17413422
- PKLR: green, (biallelic; Pyruvate Kinase deficiency, MIM#	266200) PMID:29549173 PMID:8285758
- MDFIC: green, (biallelic; Lymphatic malformation 12, MIM# 620014) PMID:35235341
- SHOC2: green, (monoallelic; Noonan syndrome-like with loose anagen hair 1, MIM: #607721) PMID:24458587 PMID:33082562
- ALPK3: amber, (biallelic; Cardiomyopathy, familial hypertrophic 27, MIM#	618052) PMID:26846950
- GLB1 (galactosidase beta 1): green, (unknown)
- PEX26: green, (unknown)
- ALG1: amber, (biallelic; Congenital disorder of glycosylation, type Ik, MIM#608540) PMID:22966035
- SLC26A2: amber, (biallelic; Achondrogenesis Ib, MIM#	600972) PMID:31880411
- PEX13: green, (unknown)
- COLQ: red, (biallelic; Myasthenic syndrome, congenital, 5, MIM# 603034)
- SLC17A5: green, (biallelic; Sialic acid storage disorder, infantile, MIM#	269920) PMID:34667062 PMID:10546100
- HBA1: green, (biallelic; Thalassemias, alpha- , MIM#604131)
- RPS26: red, (monoallelic; Diamond-Blackfan anemia 10, MIM#	613309)
- RASA1: green, (monoallelic; Capillary malformation-arteriovenous malformation 1, MIM#	608354) PMID:26096958 PMID:36980822
- PKP2: green, (biallelic; Dilated cardiomyopathy, MONDO:0005021, PKP2-related) PMID:30562116 PMID:35059364
- SPTA1: green, (both monoallelic and biallelic; Spherocytosis type 3 #270970; Elliptocytosis-2 #130600) PMID:34132406 PMID:35483216
- LAMB2: red, (biallelic; Pierson syndrome, MIM#	609049) PMID:16450351
- LBR: green, (unknown)
- PDCD2: amber, (biallelic; Non-immune hydrops fetalis, MONDO:0009369, PDCD2-related) PMID:40208938
